Organism: Homo sapiens
Source: Human Phenotype Ontology gene annotations

Genes with this phenotype in their diseases (7):
- L2HGDH (L-2-hydroxyglutarate dehydrogenase): L-2-hydroxyglutaric aciduria (OMIM:236792)
- MMACHC (metabolism of cobalamin associated C): Methylmalonic acidemia with homocystinuria, type cblC (ORPHA:79282, very rare)
- PIGG (phosphatidylinositol glycan anchor biosynthesis class G (EMM blood group)): Early-onset epilepsy-intellectual disability-brain anomalies syndrome (ORPHA:488635, occasional)
- PPP1R15B (protein phosphatase 1 regulatory subunit 15B): Primary microcephaly-mild intellectual disability-young-onset diabetes syndrome (ORPHA:391408, occasional)
- PRPS1 (phosphoribosyl pyrophosphate synthetase 1): Lethal ataxia with deafness and optic atrophy (ORPHA:1187, very frequent)
- PYCR2 (pyrroline-5-carboxylate reductase 2): PYCR2-related microcephaly-progressive leukoencephalopathy (ORPHA:481152, frequent)
- TRMT10A (tRNA methyltransferase 10A): Primary microcephaly-mild intellectual disability-young-onset diabetes syndrome (ORPHA:391408, occasional)

Phenotype: Severe demyelination of the white matter
A severe loss of myelin from nerve fibers in the central nervous system.
Identifier: HP:0007258
Parent terms: is a CNS demyelination
